Organism: Mus musculus
Source: Enrichr library miRTarBase 2017
Set type: experimentally supported targets of a microRNA
Resource: http://mirtarbase.mbc.nctu.edu.tw/

Genes (9):
Cd69, Glrx2, Gpx5, Hecw1, Nfatc4, Nudt18, Ppp1r9b, Tgfbr3, Tnfrsf1b

Set: mmu-miR-3069-3p
